Organism: Candida albicans SC5314
Source: Gene Ontology annotations
Aspect: biological process
Evidence codes: IBA biological aspect of ancestor; IEP expression pattern; IMP mutant phenotype

Genes annotated directly (17):
- AEP1: acts upstream of or within, IMP PMID:31239372
- AOX1 (Aox1p): acts upstream of or within, IMP PMID:10383980
- CAALFM_C500850CA (uncharacterized protein): involved in, IBA
- CAT2 (carnitine O-acetyltransferase): acts upstream of or within, IMP PMID:18227254
- COE1: acts upstream of or within, IMP PMID:31239372
- COE2: acts upstream of or within, IMP PMID:31239372
- CTN1 (carnitine O-acetyltransferase): acts upstream of or within, IMP PMID:18227254
- EMF1: acts upstream of or within, IMP PMID:31239372
- GOA1 (Goa1p): acts upstream of or within, IMP PMID:31239372; IMP PMID:19717740
- MNE1: acts upstream of or within, IMP PMID:31239372
- NUE1: acts upstream of or within, IMP PMID:31239372
- NUE2: acts upstream of or within, IMP PMID:31239372
- NUO3: acts upstream of or within, IMP PMID:31239372
- NUO4: acts upstream of or within, IMP PMID:31239372
- PET111: acts upstream of or within, IMP PMID:31239372
- QCE1: acts upstream of or within, IMP PMID:31239372
- SDH8: acts upstream of or within, IEP PMID:39403939

Further genes annotated to more specific terms (108):
ACO1, AOX2, ATP2, ATP5, CAALFM_C101010WA, CAALFM_C101630WA, CAALFM_C103940WA, CAALFM_C108610CA, CAALFM_C108690WA, CAALFM_C109020WA, CAALFM_C201690WA, CAALFM_C203450WA, CAALFM_C204340CA, CAALFM_C208650WA, CAALFM_C301540WA, CAALFM_C602740WA, CAALFM_C603130WA, CAALFM_C604250WA, CAALFM_C703880CA, CAALFM_CR02620CA, CAALFM_CR10140WA, CDC19, CIT1, CM_00220W, CM_00230W,
CM_00240W, CM_00250W, CM_00340W, COB, COR1, COX1, COX13, COX2, COX3a, COX3b, COX4, COX5, COX6, COX8, COX9, CWT1, CYC1, CYC3, CYT1, ENO1, FBA1, FESUR1, FUM11, FUM12, GLK1,
GLK4, GND1, GPM1, GPM2, HXK1, HXK2, IDH1, IDH2, IDP1, IDP2, KGD1, KGD2, LAT1, LSC1, LSC2, MAC1, MCI4, MDH1, MDH1-1, MDH1-3, MRF1, MRPS9, NAD1, NAD2, NAD3,
NAD4, NAD4L, NAD5, NAD6, NDH51, NUC2, OCT1, PDA1, PDB1, PDX1, PFK1, PFK2, PGI1, PGK1, QCR10, QCR2, QCR6, QCR7, QCR8, QCR9, RIP1, RTG1, RTG3, SDH1, SDH12,
SDH2, SDH4, SUV3, TDH3, TPI1, YMX6, ZCF11, ZCF2

GO term: cellular respiration
The enzymatic release of energy from inorganic and organic compounds (especially carbohydrates and fats) which either requires oxygen (aerobic respiration) or does not (anaerobic respiration).
Identifier: GO:0045333
Synonyms: oxidative metabolic process; oxidative metabolism
Parent terms: is a energy derivation by oxidation of organic compounds
Child terms with annotated genes: aerobic respiration (106); respiratory electron transport chain (50)
